Cell type: Monocyte, Peritoneal fluid
Species: Homo sapiens
Database: CellMarker 2.0
Cell Ontology: CL:0000576
Papers: Mass cytometry analysis reveals a distinct immune environment in peritoneal fluid in endometriosis: a characterisation study. BMC medicine 2020 (PMID 31907005)
Tissue: Peritoneal fluid
Condition: normal

Marker genes (7):
- ITGAM (integrin subunit alpha M): experiment (PMID 31907005)
- CD14 (CD14 molecule): experiment (PMID 31907005)
- ITGAX (integrin subunit alpha X): reported as CD11C; experiment (PMID 31907005)
- FCGR1A (Fc gamma receptor Ia): reported as CD64; experiment (PMID 31907005)
- HLADR: experiment (PMID 31907005)
- FCGR3A (Fc gamma receptor IIIa): reported as CD16; experiment (PMID 31907005)
- CD68 (CD68 molecule): experiment (PMID 31907005)
